Chromosome UScaf3700
Sus scrofa, miEAA, miRBase Chromosomes precursor

microRNAs (1):
ssc-mir-124a-1
